Organism: Drosophila melanogaster
Source: Gene Ontology annotations
Aspect: molecular function
Evidence codes: IBA biological aspect of ancestor; IEA electronic annotation; IMP mutant phenotype

Genes annotated directly (1):
- r-l (rudimentary-like): enables, IMP PMID:6799747; IEA; IBA

GO term: orotidine-5'-phosphate decarboxylase activity
Catalysis of the reaction: H+ + orotidine 5'-phosphate = CO2 + UMP.
Identifier: GO:0004590
Parent terms: is a carboxy-lyase activity
